Organism: Candida dubliniensis CD36
Source: Gene Ontology annotations
Aspect: biological process
Evidence codes: IEA electronic annotation

Genes annotated directly: acts upstream of or within, IEA (10):
CD36_11630, CD36_73140, CDC5, CLB2, CLB4, DBF2, GIN4, HOG1, IPL1, KIN3

Further genes annotated to more specific terms (1):
RIM15

GO term: positive regulation of G2/M transition of mitotic cell cycle
Any signaling pathway that activates or increases the activity of a cell cycle cyclin-dependent protein kinase to modulate the switch from G2 phase to M phase of the mitotic cell cycle.
Identifier: GO:0010971
Synonyms: positive regulation of mitotic entry
Parent terms: is a regulation of G2/M transition of mitotic cell cycle; is a positive regulation of mitotic cell cycle phase transition; is a positive regulation of cell cycle G2/M phase transition
Regulates: positively regulates G2/M transition of mitotic cell cycle
Child terms with annotated genes: positive regulation of G2/M transition of mitotic cell cycle involved in cellular response to nitrogen starvation (1)
